# Highly expressed in Skeletal muscle cell

Organism: Rattus norvegicus
Source: miEAA, Cellular miRNAome Highly expressed mature

microRNAs (10):
rno-let-7f-5p, rno-miR-127-3p, rno-miR-22-3p, rno-miR-10b-5p, rno-miR-21-5p, rno-miR-100-5p, rno-let-7c-5p, rno-miR-191a-5p, rno-miR-222-3p, rno-miR-92a-3p
